Relations of Homo sapiens GLRA2 in curated interaction databases, through Pathway Commons

GLRA2 interacts with AMFR (IntAct/BioGRID) [PMID 28514442]; BAG6 (IntAct/HPRD) [PMID 16169070]; BLK (BioGRID) [PMID 26186194, 33961781]; BSCL2 (IntAct/BioGRID) [PMID 26186194, 28514442, 33961781]; CNNM1 (IntAct/BioGRID) [PMID 26186194, 28514442, 33961781]; COPG1 (BioGRID) [PMID 26186194]; DDX24 (IntAct/BioGRID) [PMID 21988832]; EXTL3 (BioGRID) [PMID 26186194]; FAM3C (IntAct/BioGRID) [PMID 26186194, 28514442, 33961781]; FYN (IntAct) [PMID 24012003]; GDI2 (IntAct/BioGRID) [PMID 21988832]; HOMER1 (BioGRID) [PMID 9069287]; KCTD17 (IntAct/BioGRID) [PMID 26186194, 28514442, 33961781]; KCTD2 (IntAct/BioGRID) [PMID 28514442]; LNPEP (IntAct/BioGRID) [PMID 28514442]; LRP12 (IntAct/BioGRID) [PMID 26186194, 28514442]; MARCHF6 (IntAct/BioGRID) [PMID 26186194, 28514442, 33961781]; NUP35 (IntAct/BioGRID) [PMID 26186194, 28514442, 33961781]; PACC1 (BioGRID) [PMID 26186194]; PIGU (BioGRID) [PMID 26186194]; PKD2 (IntAct/BioGRID) [PMID 26186194, 28514442]; PSD (IntAct/HPRD) [PMID 16169070]; RUFY1 (BioGRID) [PMID 36282215]; RUSF1 (BioGRID) [PMID 26186194]; SCAP (BioGRID) [PMID 26186194].
GLRA2 interacts with SEC23A (IntAct/BioGRID) [PMID 21988832]; SGCB (BioGRID) [PMID 26186194, 33961781]; SLC39A6 (BioGRID) [PMID 26186194]; SYVN1 (BioGRID) [PMID 26186194]; TF (IntAct/BioGRID) [PMID 26186194, 28514442, 33961781]; TMEM87A (IntAct/BioGRID) [PMID 26186194, 28514442]; UBR3 (IntAct/BioGRID) [PMID 26186194, 28514442, 33961781].
GLRA2 is in a complex with GLRB (IntAct) [PMID 14681455, 35526563, 36016557].